GO term: cellular response to cadmium ion
Species: Escherichia coli K-12
Database: Gene Ontology annotations
Description: Any process that results in a change in state or activity of a cell (in terms of movement, secretion, enzyme production, gene expression, etc.) as a result of a cadmium (Cd) ion stimulus.
Identifier: GO:0071276
Synonyms: cellular response to cadmium
Parent terms: is a response to cadmium ion; is a cellular response to metal ion
Aspect: biological process
Evidence codes: IEP expression pattern; IMP mutant phenotype

Genes annotated directly (3):
- ychH (stress-induced protein): acts upstream of or within, IMP PMID:19919618
- ygiW (BOF family protein YgiW): acts upstream of or within, IMP PMID:19919618
- zinT (metal-binding protein ZinT): acts upstream of or within, IEP PMID:12480884; IEP PMID:9579078
